NPLOC4
Homo sapiens, miEAA, miRTarBase mature

microRNAs (96):
hsa-miR-106b-5p, hsa-miR-1180-5p, hsa-miR-1233-5p, hsa-miR-124-3p, hsa-miR-1251-5p, hsa-miR-1273h-3p, hsa-miR-1343-5p, hsa-miR-138-5p, hsa-miR-143-5p, hsa-miR-149-3p, hsa-miR-191-5p, hsa-miR-194-3p, hsa-miR-196a-3p, hsa-miR-2110, hsa-miR-218-5p, hsa-miR-30c-1-3p, hsa-miR-30c-2-3p, hsa-miR-3125, hsa-miR-3128, hsa-miR-3150a-3p, hsa-miR-3157-5p, hsa-miR-3165, hsa-miR-3166, hsa-miR-3175, hsa-miR-320a-3p,
hsa-miR-3616-3p, hsa-miR-369-3p, hsa-miR-374a-5p, hsa-miR-374b-5p, hsa-miR-376b-5p, hsa-miR-376c-5p, hsa-miR-3916, hsa-miR-3928-3p, hsa-miR-3937, hsa-miR-423-5p, hsa-miR-4267, hsa-miR-4436b-3p, hsa-miR-4456, hsa-miR-4481, hsa-miR-450a-2-3p, hsa-miR-4514, hsa-miR-4632-5p, hsa-miR-4640-5p, hsa-miR-4648, hsa-miR-4691-3p, hsa-miR-4692, hsa-miR-4726-5p, hsa-miR-4728-5p, hsa-miR-4745-5p, hsa-miR-4746-3p,
hsa-miR-4755-3p, hsa-miR-4771, hsa-miR-4779, hsa-miR-5004-5p, hsa-miR-503-5p, hsa-miR-517-5p, hsa-miR-545-3p, hsa-miR-5692b, hsa-miR-5692c, hsa-miR-6499-3p, hsa-miR-6501-3p, hsa-miR-6721-5p, hsa-miR-6731-5p, hsa-miR-6735-5p, hsa-miR-6741-3p, hsa-miR-6763-5p, hsa-miR-6776-5p, hsa-miR-6778-5p, hsa-miR-6785-5p, hsa-miR-6788-5p, hsa-miR-6810-5p, hsa-miR-6817-3p, hsa-miR-6825-5p, hsa-miR-6857-5p, hsa-miR-6859-5p,
hsa-miR-6862-3p, hsa-miR-6873-3p, hsa-miR-6878-5p, hsa-miR-6879-5p, hsa-miR-6880-5p, hsa-miR-6883-5p, hsa-miR-6894-5p, hsa-miR-6895-5p, hsa-miR-7110-3p, hsa-miR-7114-3p, hsa-miR-7154-3p, hsa-miR-765, hsa-miR-766-5p, hsa-miR-7843-5p, hsa-miR-7847-3p, hsa-miR-7973, hsa-miR-8071, hsa-miR-8085, hsa-miR-92a-3p, hsa-miR-92b-5p, hsa-miR-939-5p
